GO term: RNA uridylyltransferase activity
Species: Caenorhabditis elegans
Database: Gene Ontology annotations
Description: Catalysis of the reaction: UTP + RNA(n) = diphosphate + RNA(n+1).
Identifier: GO:0050265
Synonyms: poly(U) polymerase activity; polynucleotide uridylyltransferase activity; UTP:RNA uridylyltransferase activity
Parent terms: is a uridylyltransferase activity; is a catalytic activity, acting on RNA
Aspect: molecular function
Evidence codes: IBA biological aspect of ancestor; IDA direct assay; IEA electronic annotation

Genes annotated directly (6):
- rde-3 (PAP-associated domain-containing protein): enables, IBA
- usip-1 (U6 snRNA-specific terminal uridylyltransferase): enables, IDA PMID:25753661; IEA; IBA
- pup-2 (PAP-associated domain-containing protein): enables, IDA (has input let-7) PMID:19713957; IBA
- cid-1 (4Fe-4S ferredoxin-type domain-containing protein): enables, IDA PMID:19804759; IBA
- F43H9.3 (Poly(A) RNA polymerase mitochondrial-like central palm domain-containing protein): enables, IBA
- F43E2.1 (Poly(A) RNA polymerase mitochondrial-like central palm domain-containing protein): enables, IBA
